medulla tangential neuron Mt4
Drosophila melanogaster, Alliance of Genome Resources curated wild-type expression

Medulla tangential neuron that principally extends along the border of the serpentine layer and medulla layer M8 for approximately their anterior two-thirds. It shows extensive fine and bleb-like arborizations in medulla layers M8 and M9, but only fine arborizations in the serpentine layer and layer M6. It is a cholinergic neuron (Varija Raghu et al., 2011). There are around 25 of these cells per hemisphere (Nern et al., 2025).

Identifier: FBbt:00003840
Synonyms: medullary tangential neuron Mt4; Mt4; Pm10; Pm9
Parent terms: is a adult optic lobe neuron; is a medulla tangential neuron; is a visual system neuron; is a adult cholinergic neuron

Genes expressed here (1):
- ChAT (Choline acetyltransferase): (adult stage, in situ reporter) PMID:21120933
